GO Biological Process GeneRIF
Organism: Danio rerio
Source: FishEnrichr
Each entry lists genes linked to the term through PubMed papers that mention both.

## protein localization to centrosome (GO:0071539)
Genes: ccsapb, cep72, prickle1b, cep290, irag2, fignl1

## protein localization to chromatin (GO:0071168)
Genes: h2af1al, fabp2, ptmaa, mkks, smarcc1a, leo1, fabp1b.1, ptmab

## protein localization to chromosome (GO:0034502)
Genes: mef2ca, birc5a, mkks, smarcc1a, tlr20.2, adcy1a, btr22

## protein localization to microtubule (GO:0035372)
Genes: wnt8a, dync1h1, stac3, grip2a, fignl1, dazl, cfap298, rab6a

## protein localization to photoreceptor outer segment (GO:1903546)
Genes: panx1a, clrn1, ahi1, rab6a, dync1h1

## protein maturation (GO:0051604)
Genes: npr2, ddx27, gper1, wwtr1, tpcn2

## protein palmitoylation (GO:0018345)
Genes: zdhhc16a, olfm1a, olfm1b, wnt3, zdhhc15b

## protein polyubiquitination (GO:0000209)
Genes: rnf111, 192346, tp53, vcp, os9, trpv4, fbxw7

## protein prenylation (GO:0018342)
Genes: gngt1, hmgcs1, hmgcrb, prickle1b, chm

## protein stabilization (GO:0050821)
Genes: wnt4, ruvbl1, cnbpb, foxi1, terf2ip, vhl

## protein targeting to ER (GO:0045047)
Genes: nmnat1-rbp7a, rbp7a, scfd1, get1, amfra, rnf121, rtn4b

## protein targeting to lysosome (GO:0006622)
Genes: 192346, clint1a, ctsk, pllp, synj1

## protein targeting to mitochondrion (GO:0006626)
Genes: abcb10, smn1, actr10, pgk1, hars

## protein targeting to peroxisome (GO:0006625)
Genes: mrap2b, mc4r, slc7a3a, ppargc1a

## protein ubiquitination (GO:0016567)
Genes: tet1, gata5, hif1ab, epas1b, ybx1

## protein-DNA complex assembly (GO:0065004)
Genes: actl6a, ruvbl2, ruvbl1, ssrp1a, dnaaf11, ahctf1, acd

## pteridine biosynthetic process (GO:0006728)
Genes: cebpa, mthfd1b, mthfd1a, aldh1l1

## purine nucleotide biosynthetic process (GO:0006164)
Genes: mapk1, mapk3, tpcn2, zdhhc15b, dhfr

## rRNA transcription (GO:0009303)
Genes: ddx46, heatr1, cnbpb, ddx27, polr1c, polr1d, nucleolin

## receptor clustering (GO:0043113)
Genes: nppb, gatd3l, nppa, sox7, myd88

## receptor localization to synapse (GO:0097120)
Genes: 192346, wnt4, wnt11, musk, cacna1da, chrnd

## receptor recycling (GO:0001881)
Genes: wnt4, wnt11, musk, dmxl2, cxcr7, stx16, ocrl

## regulation of DNA damage checkpoint (GO:2000001)
Genes: dtl, tp53, gon4lb, cdt1, ogg1

## regulation of DNA replication (GO:0006275)
Genes: folr, tp53, fbl, atr, kdm2aa, dhx33

## regulation of DNA stability (GO:0097752)
Genes: dnmt1, tp53, cbfb, uhrf1, atr, runx3

## regulation of MAP kinase activity (GO:0043405)
Genes: lurap1, dvl2, gadd45aa, zdhhc16a, ccm2, prmt6, ccm2l

## regulation of Notch signaling pathway involved in somitogenesis (GO:1902366)
Genes: etv4, ptprub, etv5a, her15.2, her12, her7

## regulation of RIG-I signaling pathway (GO:0039535)
Genes: gig2i, ticam1, mavs, rigi

## regulation of RNA splicing (GO:0043484)
Genes: auts2a, ddx39ab, ppp1r12a, hars, pnrc2

## regulation of RNA stability (GO:0043487)
Genes: cbfb, kif1b, hes6, hif1ab, pnrc2, runx3

## regulation of Rab protein signal transduction (GO:0032483)
Genes: itga8, pcdh15a, ehd1b, rab23, ehd3

## regulation of Ras protein signal transduction (GO:0046578)
Genes: kctd13, vim, 192346, dcaf7, dusp6, yap1, plxnc1, flna

## regulation of T cell proliferation (GO:0042129)
Genes: mcm2, foxn1, tcf7l2, tal1, ddx46, ptger4a

## regulation of TORC1 signaling (GO:1903432)
Genes: 192346, tp53, apc, stk11, tsc2, mtor

## regulation of autophagy (GO:0010506)
Genes: flnca, atp6v0ca, tp53, bag3, atg5, spns1

## regulation of axonogenesis (GO:0050770)
Genes: ldb1b, tp53, ppp1r12a, rgs4, cdk5

## regulation of blood vessel size (GO:0050880)
Genes: lmo2, tp53, crim1, col9a1b, osr1, angptl1a, tsc2, hand2

## regulation of bone mineralization (GO:0030500)
Genes: cyp26b1, hamp, cfdp1, ihha, pth4

## regulation of bone remodeling (GO:0046850)
Genes: pth4, acvrl1, sp7, bmp10, kif5ba, ihha, nucleolin

## regulation of canonical Wnt signaling pathway (GO:0060828)
Genes: znf703, gpc4, caprin2, nup62l, wnt9a, wnt5b, wls

